Organism: Mus musculus
Source: miEAA, MNDR mature

microRNAs (84):
mmu-miR-128-3p, mmu-miR-326-3p, mmu-miR-182-5p, mmu-miR-137-3p, mmu-miR-146a-5p, mmu-miR-145a-5p, mmu-miR-706, mmu-miR-335-5p, mmu-miR-125b-5p, mmu-miR-222-3p, mmu-miR-29a-3p, mmu-miR-181c-5p, mmu-miR-344-3p, mmu-miR-744-5p, mmu-miR-190a-5p, mmu-miR-200c-3p, mmu-miR-455-3p, mmu-miR-448-3p, mmu-miR-207, mmu-miR-135a-5p, mmu-miR-132-3p, mmu-miR-127-3p, mmu-miR-711, mmu-miR-205-5p, mmu-miR-693-5p,
mmu-miR-200b-3p, mmu-miR-100-5p, mmu-miR-365-3p, mmu-miR-338-3p, mmu-miR-153-3p, mmu-miR-703, mmu-miR-135b-3p, mmu-miR-361-5p, mmu-miR-218-5p, mmu-miR-143-3p, mmu-miR-18a-3p, mmu-miR-212-3p, mmu-miR-299a-5p, mmu-miR-96-5p, mmu-miR-466b-5p, mmu-miR-9-5p, mmu-miR-199b-5p, mmu-miR-34b-3p, mmu-miR-19a-3p, mmu-miR-183-5p, mmu-miR-29b-2-5p, mmu-miR-369-3p, mmu-miR-323-3p, mmu-miR-29b-3p, mmu-miR-135b-5p,
mmu-miR-124-3p, mmu-miR-381-3p, mmu-miR-181d-5p, mmu-miR-221-3p, mmu-miR-196a-5p, mmu-miR-384-3p, mmu-miR-432, mmu-miR-496a-3p, mmu-miR-669c-5p, mmu-miR-466b-3p, mmu-miR-150-5p, mmu-miR-429-3p, mmu-miR-22-3p, mmu-miR-133a-3p, mmu-miR-148a-3p, mmu-miR-154-5p, mmu-miR-674-3p, mmu-miR-761, mmu-miR-141-3p, mmu-miR-29b-1-5p, mmu-miR-139-5p, mmu-miR-216a-5p, mmu-miR-214-3p, mmu-miR-708-3p, mmu-miR-34a-5p,
mmu-miR-24-1-5p, mmu-miR-152-3p, mmu-miR-674-5p, mmu-miR-200a-3p, mmu-miR-138-5p, mmu-miR-694, mmu-miR-9-3p, mmu-miR-29c-3p, mmu-miR-136-5p

microRNA set: Huntington's disease
